# negative regulation of nitric oxide biosynthetic process

Organism: Homo sapiens
Source: miEAA, miRPathDB GO Biological process mature

microRNAs (2):
- hsa-miR-106a-5p
- hsa-miR-194-5p
